Gene list: divalent inorganic cation transmembrane transporter activity (GO:0072509)
Species: Caenorhabditis elegans
Database: WormEnrichr library GO Molecular Function 2018
Set type: genes annotated to a Gene Ontology molecular function

Genes (17):
- ttm-1 (Zinc transporter ttm-1)
- zipt-11 (Zinc transporter ZIP11)
- zipt-13 (Zrt (ZRT), Irt- (IRT-) like Protein Transporter)
- zipt-2.4 (Zinc transporter ZIP3)
- zipt-7.1 (Zinc transporter zipt-7.1)
- zipt-2.2 (Zinc transporter ZIP3)
- zipt-16 (Zrt (ZRT), Irt- (IRT-) like Protein Transporter)
- zipt-17 (Zrt (ZRT), Irt- (IRT-) like Protein Transporter)
- zipt-7.2 (Zinc transporter zipt-7.2)
- zipt-1 (Zrt (ZRT), Irt- (IRT-) like Protein Transporter)
- zipt-2.3 (Zinc transporter ZIP3)
- hmt-1 (Heavy metal tolerance factor 1)
- cdf-1 (Cation diffusion facilitator family protein 1;Zinc transporter 1)
- cdf-2 (Cation efflux protein cytoplasmic domain-containing protein)
- zipt-15 (Zinc transporter ZIP8)
- zipt-2.1 (Zinc transporter ZIP3)
- zipt-3 (Zinc/iron permease)
